positive regulation of synaptic transmission
Homo sapiens, Harmonizome dataset GO Biological Process Annotations 2025

Any process that activates or increases the frequency, rate or extent of synaptic transmission, the process of communication from a neuron to a target (neuron, muscle, or secretory cell) across a synapse. (Gene Ontology, GO_0050806)

Link: http://amigo.geneontology.org/amigo/term/GO:0050806
Set type: biological process
Association: gene-biological process associations from curated gene annotations
Measurement: association by literature curation

Genes (85):
ADCY1, ADCY8, ADRA1A, AGER, AKAP5, APP, ARC, BAIAP3, BGLAP, CACNG2, CACNG3, CACNG4, CACNG5, CACNG7, CACNG8, CALM1, CALM2, CALM3, CAMK2A, CAMK2B, CAMK2D, CAMK2G, CCL2, CCR2, CHRFAM7A,
CLSTN1, CLSTN2, CLSTN3, CRHR2, DRD1, DTNBP1, EIF2AK4, EPHB2, FLOT1, FMR1, GPER1, GPR158, GPRIN1, GRIA3, GRIK5, GRIN2A, GRIN2B, GRIN2C, GRIN2D, HAP1, INS, KCTD13, LGI1, LGMN, LLGL1,
MICU3, MPP2, NALCN, NFATC4, NLGN1, NLGN2, NLGN3, NMU, NPS, NPTN, NRXN1, PLK2, PRKCZ, PTK2B, RAPSN, RELN, RGS14, SHANK2, SHANK3, SHISA7, SLC18A3, SLC24A1, SLC24A4, SLC8A2, SLC8A3,
SQSTM1, STX1B, STX4, SYT1, TNF, TSHZ3, VAMP2, ZDHHC12, ZDHHC2, ZDHHC3
